Disease: myotonic disease
Species: Danio rerio
Database: Alliance of Genome Resources disease annotations
Description: A muscular dystrophy that is characterized by progressive muscle wasting and weakness.
Identifier: DOID:450
Synonyms: myotonic disorder; myotonic disorders; myotonic myopathies; myotonic myopathy
Parent terms: is a muscular disease; is a muscular dystrophy
Child terms with annotated genes: myotonic dystrophy type 2 (5); paramyotonia congenita of Von Eulenburg (2); myotonic dystrophy type 1 (17); myotonia congenita (18)
Evidence codes: IEA electronic annotation; TAS traceable author statement

Associated genes (3):
- mbnl1 (muscleblind-like splicing regulator 1): implicated, TAS (b1359) PMID:34125183; TAS (b1358) PMID:34125183 | implicated via orthology, IEA based on Mbnl1 (Mmu), mbl-1 (Cel)
- mbnl2 (muscleblind-like splicing regulator 2): implicated, TAS PMID:21303839; TAS (b1360) PMID:34125183 | implicated via orthology, IEA based on mbl-1 (Cel)
- mbnl3 (muscleblind-like splicing regulator 3): implicated, TAS (b1363) PMID:34125183; TAS (b1361) PMID:34125183; TAS (b1362) PMID:34125183 | implicated via orthology, IEA based on mbl-1 (Cel)

Further genes annotated to more specific terms (34):
acta1a, acta1b, celf1, celf3a, celf4, celf5a, celf5b, celf6, clcn1a, clcn1b, cnbpa, cnbpb, hmgn2, ldb3a, ldb3b, msto1, myh6, myh7, myh7l, myhb, myhc4, myhz1.1, myhz1.1l, myhz1.2, myhz1.3,
myhz2, pitx2, rbfox2, scn4aa, scn4ab, six5, smyhc1, smyhc2, smyhc3
